Cell type: Epithelial cell, Lung, Lung Adenocarcinoma
Species: Mus musculus
Database: CellMarker 2.0
Cell Ontology: CL:0000066
Papers: Organoids Model Transcriptional Hallmarks of Oncogenic KRAS Activation in Lung Epithelial Progenitor Cells. Cell stem cell 2020 (PMID 32891189)
Tissue: Lung
Condition: Lung Adenocarcinoma

Marker genes (6):
- Cd24a (CD24a antigen): experiment (PMID 32891189)
- Foxj1 (forkhead box J1): experiment (PMID 32891189)
- Lyz2 (lysozyme 2): experiment (PMID 32891189)
- Scgb1a1 (secretoglobin, family 1A, member 1): experiment (PMID 32891189)
- Scgb3a2 (secretoglobin, family 3A, member 2): experiment (PMID 32891189)
- Sftpc (surfactant associated protein C): experiment (PMID 32891189)
